Organism: Homo sapiens
Source: Harmonizome dataset CCLE Cell Line Gene Expression Profiles
Set type: cell line
Association: gene-cell line associations by differential expression of gene across cell lines
Measurement: gene expression by microarray

High expression (262):
BGN, GRIA3, CDH4, POT1, PODNL1, MDGA1, SCN1B, IER5L, RNF11, SFRP2, LBP, INAFM1, MIR9-2HG, PLN, COL8A2, PCDHB6, FNDC1, ADAM12, C5orf46, SCARA3, RHOBTB3, CNN1, PPIC, LOC729173, PLPP1,
PTTG1IP, BCL3, SSC5D, THY1, OSTCP1, CA3, NTNG1, PSRC1, FOXG1, LRRCC1, SUMO3, SERPINB6, ZNF563, STMP1, BEGAIN, PRR16, PTN, BMERB1, PRICKLE1, PCDHB17P, FAM194C, CFAP58, CCDC140, C3orf80, LIMK1,
DAB1, LOC171391, SAMTOR, SORCS3, DNM1, PRUNE2, CCDC107, NFIC, NFASC, NACC2, DNAJB5, CXXC5, FLNA, CIC, TSHZ2, GABRA3, PCBP3, TENM2, ARF4, LINC01551, TFE3, PLXNA4, NUCB1, ATP13A2, CIZ1,
POU3F2, DIRC3, COL6A1, CLU, CHI3L1, TGFB1, DCLK1, FBXO32, FRMPD3, ASB17, PAM, PTGFRN, CAPZB, MEG3, RTL3, VAMP3, KRTAP4-11, PGRMC1, PCDHGC3, NKX3-1, ATP6AP2, SLC16A2, STAC, OR6W1P, SLC39A7,
LINGO2, DPYSL3, PDLIM7, LOC338963, MAN1B1, SH2D4A, GLB1, CUL4B, GNAI2, PDGFD, ERF, ASAP3, KDELR1, TNC, SORT1, NT5DC2, HYCC1, ARHGEF25, OR5J2, C1GALT1C1, PRR7, SNORD114-3, ZNF281, EPX, DENND2A,
EDIL3, STOML1, ELFN1, MAP1LC3A, LHX8, MAP7D1, SIM1, KCND2, CNIH3, MDFI, FBLIM1, BRD7P3, NRSN2, NME7, PFKL, DNM3, ZBTB20, TLL1, POPDC1, HSPB3, PCDHGB6, CDKN2A, STK17A, NFIX, NAPA,
PRAF2, PCDHB7, MOXD1, PURB, ACTB, USP9X, PID1, ZNF503-AS2, PLP2, LAYN, BEND6, CFAP157, SLC22A12, XYLT1, HOXA-AS2, HTRA1, NMNAT1, TRAPPC3, ANKRD13C-DT, CSMD2, LOXL1, PLOD1, CSF1, LAMB2, CTSA,
ADCY2, BLZF1, ACOT8, IGSF1, FAM20C, GMNC, SLC7A13, LOC100506834, CLIC4, HOXA2, CSDC2, ERGIC3, FAM182B, VLDLR, UBE2A, SPATA9, UBE2Q2, KCNH1, THBS3, JOSD2, ZNF385D, PRDX4, OPCML, DSEL, DAND5,
MMP14, BMP1, HS6ST3, CALU, BEAN1, HPD, BCL7B, NXPH2, GALNT10, ZYX, RNF24, PTGFR, APP, MN1, UBE2DNL, RHOC, PTK7, AMPH, FIBCD1, POU3F3, RTL8C, IPO13, ZER1, SLC6A7, CLPTM1,
RFX2, SYNDIG1, MEIS2, ZNF428, ELK1, ARSF, DPYD, PCDHB10, MIR99AHG, INSIG1, LRRN1, LINC02915, COL10A1, APCDD1L, NEXN, EPYC, LOC286149, COL12A1, PLXNA2, GAS1, SNX18, LPAR4, XIRP1, MGC45800, ACTC1,
FGF13, CLIP3, P3H3, AHDC1, HORMAD2, SYNC, ADCYAP1, PEA15, INSYN1, SYNJ1, CALD1, KNCN

Low expression (280):
WNT8A, IFNK, HECW1-IT1, SCP2D1, TYW5, SF3B1, PPP6R3, POLR2D, MAP3K20-AS1, POLR1B, MSI1, INTS2, SELENOI, MRPL44, MAGEB18, FTSJ3, CBR4, DIO3, WDR33, PNPT1, SNHG8, IGHV3-23, WDR75, LRPPRC, AP1AR,
COG2, GALNT9, LCLAT1, FASTKD2, TTC5, RPL22L1, SNORD8, SMARCD2, RHBDD1, SRP68, CUL3, MRPS5, ATIC, CIAO1, TLK2, PPP1CC, GTF3C3, TTC27, IWS1, WDR43, ORC4, MRPL45, PSD, CNOT11, DEGS2,
TSSK6, LOC283335, ANAPC10, PPTC7, LARP1B, METTL16, MRPS23, HCN2, LRBA, STARD7, TCF20, USP36, MED1, NDUFA10, ZNF195, C11orf65, MTERF4, FAM168B, TLK1, INO80D, NUP35, RPS6KB1, H3C1, ERCC3, SPTY2D1,
NOL11, MTX2, METAP1, STAMBP, TACO1, PDCD11, NIFK, ATP5F1B, TBC1D14, RANBP2, TMEM184C, OSGEPL1, GUF1, MAIP1, DDX18, NIF3L1, AMMECR1L, SLC29A3, ANKRD39, ZNF668, TIGD3, PPP1R14A, ZC3H8, YTHDC1, LOC100505776,
ETNK1, RPIA, NUP98, ACP1, LOC286059, RASAL3, YARS2, SF3B2, SSB, SEPSECS, USP39, PSME4, PDS5A, PERM1, MARCHF7, DDX54, ICOS, PRPF40A, FBXW4P1, EXOSC9, LAT2, CLDN5, KCNJ6, CCDC43, KHK,
DDX52, DHX15, SLC25A19, SORCS1, NAA25, ARL5A, AFMID, NFAM1, KANSL2, SHD, SNX22, H3-3B, NANOS2, IL13, TUBAL3, NAPSA, PRKRA, MAPKAPK5, TGFBRAP1, SLC3A2, EIPR1, MRPL58, GRPEL1, DDX42, AP3M1,
IRAK1BP1, NR2E3, TRUB1, CEBPG, CNNM4, AARSD1, PPAT, CDK12, GGNBP2, RHOV, XRCC5, RPAIN, MRPS9, UVSSA, METTL8, IPMK, DHRS13, LRRC75A, RPL37A, NOA1, SUDS3, SCARNA2, C12orf60, NAA15, NFXL1,
ZIM3, CEBPZ, SIRT7, BMS1, RPUSD4, TSN, METAP2, IYD, TMEM182, ZBTB49, ACAP1, UNC13A, COX15, NUCLEOLIN, POU2F2, INO80C, PTPRH, SYP, UTP3, MTHFD2, PARL, SPTLC2, EML4, LOC284950, KCP,
MRPL35, PCARE, TUBA8, DDX21, TMEM41B, MED6, ZNF839, WDSUB1, RPL27A, OGFOD2, ADAD2, ZRANB1, CCDC121, LOC100505570, FOXN2, TNFSF13B, SUPV3L1, FDXR, LOC100130502, SART3, LLPH, SNHG1, KCMF1, LOC93432, FAM76B,
KAT5, RNF141, SEC24B, KCNQ4, LTO1, LETM1, COIL, MZT2A, SLC22A1, TMEM33, TRIM25, AFG3L2, NSG2, MIS18BP1, STRN, RANBP17, TRAV9-2, SAP130, PPIG, WDR12, STAC3, MRPS7, SLC38A5, PUS1, LOC100128751,
PPP1R15B, PHGR1, ENOPH1, GSTCD, SSC4D, BOD1L1, METTL21A, CCNT2, MLXIPL, DDX51, PELP1, MS4A2, MIOX, LIAS, KANK3, GATB, NPC1L1, DIS3L2, PPP4R3A, RNF41, TRMT5, PHB1, ZNF518A, FBXO11, SARNP,
ATPAF2, HPS5, CCDC59, TWNK, APOA4

Gene list: MOGGCCM
disease: astrocytoma, anaplastic (Cell Line Ontology, CLO_0007817)
